Phenotype: resistance to chemicals: decreased (mycophenolic acid)
Species: Candida albicans SC5314
Database: Candida Genome Database phenotype annotations
Parent terms: is a resistance to chemicals: decreased

Genes whose perturbation gives this phenotype (2):
- CMP1 (calcineurin catalytic subunit A): null, homozygous diploid, classical genetics PMID:12753189
- FLU1 (Flu1p): null, homozygous diploid, classical genetics PMID:11065353
